1-3 toe syndactyly
Homo sapiens, Human Phenotype Ontology gene annotations

Syndactyly with fusion of toes one to three.

Identifier: HP:0001459
Synonyms: Webbed 1st-3rd toes
Parent terms: is a Toe syndactyly

Genes with this phenotype in their diseases (1):
- GLI3 (GLI family zinc finger 3): Greig cephalopolysyndactyly syndrome (OMIM:175700)
